Organism: Caenorhabditis elegans
Source: Alliance of Genome Resources curated wild-type expression

Genes expressed here (3):
- hlh-2 (Helix-loop-helix protein hlh-2): (Nematoda Life Stage, immunohistochemistry) PMID:9187144
- egl-18 (Putative transcription factor egl-18): (Nematoda Life Stage, in situ reporter) PMID:11532911
- elt-6 (Transcription factor elt-6): (Nematoda Life Stage, in situ reporter) PMID:11532911

Structure: ABalapap
embryonic cell
Identifier: WBbt:0006562
Parent terms: is a embryonic cell
